# Klippel-Feil syndrome 1

Organism: Danio rerio
Source: Alliance of Genome Resources disease annotations
Evidence codes: IEA electronic annotation

A Klippel-Feil syndrome that has material basis in heterozygous mutation in the GDF6 gene on chromosome 8q22.

Associated genes (2):
- gdf6a (growth differentiation factor 6a): implicated via orthology, IEA based on GDF6 (Hsa)
- gdf6b (growth differentiation factor 6b): implicated via orthology, IEA based on GDF6 (Hsa)

Identifier: DOID:0080589
Synonyms: KFS1; Klippel-Feil syndrome 1, autosomal dominant; Klippel-Feil syndrome 1, dominant type
Parent terms: is a autosomal dominant disease; is a Klippel-Feil syndrome
